# TMEM168

Organism: Homo sapiens
Source: miEAA, miRTarBase mature

microRNAs (23):
hsa-miR-143-5p, hsa-miR-101-3p, hsa-miR-6736-3p, hsa-miR-6836-3p, hsa-miR-6890-3p, hsa-miR-6778-3p, hsa-miR-130b-3p, hsa-miR-16-5p, hsa-miR-5698, hsa-miR-122-5p, hsa-miR-4772-3p, hsa-miR-5693, hsa-miR-891a-3p, hsa-miR-5001-3p, hsa-miR-6499-3p, hsa-miR-6791-3p, hsa-miR-221-3p, hsa-miR-6829-3p, hsa-miR-93-5p, hsa-miR-26b-5p, hsa-miR-1304-3p, hsa-miR-6787-3p, hsa-miR-216a-5p
